Organism: Mus musculus
Source: Gene Ontology annotations
Aspect: biological process
Evidence codes: IDA direct assay; IMP mutant phenotype

Genes annotated directly (2):
- Nppc (natriuretic peptide type C): involved in, IDA PMID:23127564
- Npr2 (natriuretic peptide receptor 2): involved in, IMP PMID:20616347; IMP PMID:23127564

GO term: c-di-GMP signaling
Any process that mediates the transfer of information from one cell to another using c-di-GMP as the signal.
Identifier: GO:0061939
Synonyms: 3',5'-cyclic di-GMP signaling; cyclic di-(3':5')-guanosine monophosphate signaling; cyclic di-GMP signaling; cyclic diguanylate signaling
Parent terms: is a cell-cell signaling
